microRNA set: non-membrane-bounded organelle assembly (GO:0140694)
Species: Homo sapiens
Database: miEAA, GO Annotations indirect mature

microRNAs (138):
- hsa-miR-3117-3p
- hsa-miR-4685-3p
- hsa-miR-6844
- hsa-miR-22-5p
- hsa-miR-1296-5p
- hsa-miR-454-3p
- hsa-miR-16-5p
- hsa-miR-4694-3p
- hsa-miR-101-3p
- hsa-miR-4704-3p
- hsa-miR-1468-3p
- hsa-miR-20a-3p
- hsa-miR-567
- hsa-miR-124-3p
- hsa-miR-587
- hsa-miR-3934-5p
- hsa-miR-194-5p
- hsa-miR-125b-5p
- hsa-miR-548g-5p
- hsa-miR-1298-5p
- hsa-miR-148a-3p
- hsa-miR-513b-5p
- hsa-miR-92b-3p
- hsa-miR-2467-3p
- hsa-miR-548c-3p
- hsa-miR-7702
- hsa-miR-33a-5p
- hsa-miR-448
- hsa-miR-4762-3p
- hsa-miR-6832-3p
- hsa-miR-520g-3p
- hsa-miR-4773
- hsa-miR-132-3p
- hsa-miR-4295
- hsa-miR-3192-3p
- hsa-miR-452-3p
- hsa-miR-222-3p
- hsa-miR-3185
- hsa-miR-4276
- hsa-miR-6831-5p
- hsa-miR-3667-3p
- hsa-miR-3678-3p
- hsa-miR-337-3p
- hsa-miR-6867-3p
- hsa-miR-141-5p
- hsa-miR-217-5p
- hsa-miR-204-5p
- hsa-miR-2681-5p
- hsa-miR-6777-3p
- hsa-miR-942-5p
- hsa-miR-3662
- hsa-miR-522-3p
- hsa-miR-6868-3p
- hsa-miR-3973
- hsa-miR-34a-5p
- hsa-miR-301a-3p
- hsa-miR-4287
- hsa-miR-656-5p
- hsa-miR-561-3p
- hsa-miR-4469
- hsa-miR-4659b-3p
- hsa-miR-4761-5p
- hsa-miR-32-5p
- hsa-miR-1197
- hsa-miR-331-5p
- hsa-miR-302d-5p
- hsa-miR-758-3p
- hsa-miR-4317
- hsa-miR-1-5p
- hsa-miR-4677-5p
- hsa-miR-6873-3p
- hsa-miR-548aj-5p
- hsa-miR-4678
- hsa-miR-211-5p
- hsa-miR-223-3p
- hsa-miR-484
- hsa-miR-483-3p
- hsa-miR-221-3p
- hsa-miR-3927-3p
- hsa-miR-30a-5p
- hsa-miR-153-3p
- hsa-miR-7113-3p
- hsa-miR-152-3p
- hsa-miR-21-5p
- hsa-miR-2116-5p
- hsa-miR-5010-3p
- hsa-miR-6077
- hsa-miR-3666
- hsa-miR-548x-5p
- hsa-miR-4659a-3p
- hsa-miR-149-5p
- hsa-miR-6715a-3p
- hsa-miR-33b-5p
- hsa-miR-1-3p
- hsa-miR-140-5p
- hsa-miR-4699-3p
- hsa-miR-125a-3p
- hsa-miR-6807-3p
- hsa-miR-192-3p
- hsa-miR-6734-3p
- hsa-miR-4650-3p
- hsa-miR-548aw
- hsa-miR-4480
- hsa-miR-130b-3p
- hsa-miR-520h
- hsa-miR-224-3p
- hsa-miR-148b-3p
- hsa-miR-151a-3p
- hsa-miR-4463
- hsa-miR-6890-3p
- hsa-miR-302b-5p
- hsa-miR-411-3p
- hsa-miR-497-3p
- hsa-miR-130a-3p
- hsa-miR-129-5p
- hsa-miR-92a-3p
- hsa-miR-19b-3p
- hsa-miR-6504-3p
- hsa-miR-4776-3p
- hsa-miR-7-5p
- hsa-miR-212-3p
- hsa-miR-2113
- hsa-miR-545-3p
- hsa-miR-301b-3p
- hsa-miR-374a-5p
- hsa-miR-589-3p
- hsa-miR-4499
- hsa-miR-6509-5p
- hsa-miR-19a-3p
- hsa-miR-6845-3p
- hsa-miR-4795-5p
- hsa-miR-764
- hsa-miR-548f-5p
- hsa-miR-202-5p
- hsa-miR-379-3p
- hsa-miR-1264
- hsa-miR-3646
- hsa-miR-944
